Organism: Homo sapiens
Source: miEAA, NPInter mature

microRNAs (4):
hsa-miR-134-5p, hsa-miR-190a-5p, hsa-miR-3118, hsa-miR-455-3p

microRNA set: NONHSAG043752
